Organism: Candida parapsilosis CDC317
Source: Gene Ontology annotations
Aspect: biological process
Evidence codes: IEA electronic annotation

Genes annotated directly (1):
- YCF1 (ATP-binding cassette glutathione S-conjugate transporter): acts upstream of or within, IEA

GO term: glutathione transmembrane import into vacuole
The directed movement of glutathione into the vacuole across the vacuolar membrane.
Identifier: GO:0071996
Synonyms: glutathione transport into vacuole
Parent terms: is a vacuolar transmembrane transport; is a glutathione transmembrane transport
